hemochromatosis
Homo sapiens, Harmonizome dataset GAD Gene-Disease Associations

A metal metabolism disorder characterized by the accumulation of iron in various organs of the body. (Human Disease Ontology, DOID_2352)

Set type: disease
Association: gene-disease associations curated from genetic association studies
Measurement: genetic association by data aggregation from genome-wide association and other genetic association studies

Genes (17):
BMP2, BMP4, HAMP, HFE, HJV, HLA-A, HLA-B, HLA-DRB1, HRES1, IL6, SLC11A2, SLC40A1, SMAD1, SMAD4, SMAD5, TFR2, TNF
